Organism: Mus musculus
Source: Rat Genome Database disease ontology annotations
Evidence codes: EXP inferred from experiment; IAGP association of genotype and phenotype; IDA direct assay; IEP expression pattern; IMP mutant phenotype; ISO sequence orthology

Genes annotated directly (188):
- Pten: ISO from ClinVar PMID:25741868
- Agt (angiotensinogen): ISO from CTD PMID:27989131
- Nr1h4: ISO from CTD PMID:22461449; ISO PMID:30077711 | severity, IMP PMID:12949728 | treatment, ISO PMID:27090119; ISO PMID:29235094; ISO PMID:30061734; 1 more
- Niban1: ISO from CTD PMID:27989131
- Pygm: ISO PMID:11804660
- Bmal1: ISO PMID:21757639
- Nos2: ISO from CTD PMID:12612912
- Igf1: ISO from CTD PMID:12826230; ISO PMID:18607346
- Ace: ISO PMID:30458228
- Mirlet7b: ISO from CTD PMID:22363424
- Eng: ISO PMID:21146604
- Notch1: ISO from ClinVar PMID:16025100
- Smc1a: ISO from ClinVar PMID:25741868
- Abcg5: ISO PMID:16764892
- Cd44: ISO PMID:16804311
- Hfe: ISO from ClinVar PMID:25741868
- Slco1b2 (solute carrier organic anion transporter family, member 1b2): ISO PMID:17916651
- Il1a: ISO PMID:19535096
- Gtpbp2: ISO from CTD PMID:27989131
- Ly96: ISO from CTD PMID:27989131
- Apoe: ISO PMID:19055369
- Hjv: ISO from CTD PMID:27989131
- Cp: ISO PMID:29523470
- Xdh: ISO PMID:10898233
- Mir27b: ISO from CTD PMID:22363424
- Hsd3b7 (hydroxy-delta-5-steroid dehydrogenase, 3 beta- and steroid delta-isomerase 7): ISO from CTD PMID:25526675
- Nfe2l2: ISO from CTD PMID:20977460
- Sort1: ISO from CTD PMID:28453831
- Cyp1a2: ISO from CTD PMID:27565560
- Cxcl2: ISO from CTD PMID:21224055
- Apoc3: ISO PMID:17201892
- Col1a1: IEP PMID:22094456; ISO PMID:22824087 | treatment, ISO PMID:21274875
- Pan2 (PAN2 poly(A) specific ribonuclease subunit): ISO from CTD PMID:26881866
- Arg1: ISO PMID:15916970
- Otc: ISO PMID:15916970
- Dnajb9: ISO from CTD PMID:26881866
- Sult2b1: ISO from CTD PMID:27052460
- Cftr: ISO PMID:15605366
- Abcb11: ISO from CTD PMID:11179459; ISO PMID:12702498; ISO from ClinVar PMID:25741868; 1 more | susceptibility, IMP PMID:27593105 | treatment, ISO PMID:27090119
- Sc5d: ISO from ClinVar PMID:25741868
- Nr1h3 (nuclear receptor subfamily 1, group H, member 3): ISO from CTD PMID:17256725
- Kank1: ISO from CTD PMID:27989131
- Timp1: ISO PMID:8707259
- Mir337: ISO from CTD PMID:22363424
- Mirlet7i: ISO from CTD PMID:22363424
- Blvra: ISO from CTD PMID:18706437
- Hao2: ISO from CTD PMID:27989131
- Cadps2: ISO from CTD PMID:26881866
- Fga: ISO from CTD PMID:20974703
- Icam1: ISO from CTD PMID:21224055
- Vipas39 (VPS33B interacting protein, apical-basolateral polarity regulator, spe-39 homolog): ISO from ClinVar PMID:20190753
- Mir411: ISO from CTD PMID:22363424
- Sox5: ISO from ClinVar
- Uba5: ISO from CTD PMID:26881866
- Bex4: ISO from CTD PMID:27989131
- Spint2: IEP PMID:21898507
- Nos3: ISO PMID:11352814
- Slc51a: ISO from CTD PMID:16423920
- Cyp4a14: EXP from CTD PMID:22461449
- Ehhadh: ISO from ClinVar PMID:25741868
- Usp53: ISO from ClinVar PMID:25741868
- Alas2 (aminolevulinic acid synthase 2, erythroid): ISO from ClinVar
- Mir218-1: ISO from CTD PMID:22363424
- Vil1: ISO from CTD PMID:27989131
- Cxcl10: ISO PMID:30507970
- Ugt1a1: treatment, IEP PMID:29867509
- Aldh1l1: treatment, ISO PMID:30223280
- Serpina5: ISO from CTD PMID:27989131
- Slco1a4: EXP from CTD PMID:22461449 | treatment, ISO PMID:27090119
- Snai1: ISO from CTD PMID:21224055
- Spint1: IEP PMID:21898507
- G6pdx: ISO PMID:18802767
- Cnr1: ISO from CTD PMID:26884397
- Dguok: ISO from ClinVar PMID:25741868
- Npl (N-acetylneuraminate pyruvate lyase): ISO from CTD PMID:27989131
- Tmem117: ISO from CTD PMID:26881866
- Pdgfb: ISO PMID:10424289
- Maob: ISO PMID:18802767
- Dnajc12: ISO from CTD PMID:26881866
- Lamp2: ISO PMID:28124283
- Mir351: EXP from CTD PMID:22363424
- Mboat1: ISO from CTD PMID:27989131
- Nr1d1: IDA PMID:24497272
- Mir24-1 (microRNA 24-1): ISO from CTD PMID:22363424
- Mir99a: ISO from CTD PMID:22363424
- Gstm1: treatment, ISO PMID:25932098
- Pon1: ISO from CTD PMID:27989131
- Tjp1: ISO PMID:18197414
- Bcat1: ISO from CTD PMID:27989131
- Aldh1b1: ISO from CTD PMID:27989131
- Asl: ISO from ClinVar PMID:11747432
- Invs: IMP PMID:10421642
- Hoga1 (4-hydroxy-2-oxoglutarate aldolase 1): ISO from CTD PMID:27989131
- Mapk13: ISO from CTD PMID:20626112
- Ghr: IEP PMID:15604202
- Mir190a: ISO from CTD PMID:22363424
- Il2: treatment, IDA PMID:29698570
- Mir143: ISO from CTD PMID:30125006
- Sorl1: ISO from CTD PMID:26881866
- Kmt2b: IEP PMID:21330447
- Notch2: ISO from ClinVar PMID:25741868
- Srp72: ISO from CTD PMID:26881866
- Mir185: ISO from CTD PMID:22363424
- Slc16a2: ISO from CTD PMID:27989131
- Vps33b (vacuolar protein sorting 33B): ISO PMID:15052268
- Serpine1: ISO from CTD PMID:21224055
- Slco1a1: EXP from CTD PMID:22461449
- Ercc6: ISO from ClinVar PMID:18628313
- Tlr2: ISO from CTD PMID:27989131
- Cyp3a11: EXP from CTD PMID:22461449
- Id4: ISO from CTD PMID:27989131
- Pomc: ISO from CTD PMID:3421781
- Ogt (O-linked N-acetylglucosamine (GlcNAc) transferase (UDP-N-acetylglucosamine:polypeptide-N-acetylglucosaminyl transferase)): ISO from ClinVar PMID:25741868
- Mir130b: ISO from CTD PMID:22363424
- Nqo1 (NAD(P)H dehydrogenase, quinone 1): ISO from CTD PMID:22461449 | treatment, IEP PMID:28337145
- Mmp2: treatment, ISO PMID:21274875
- Mir875: ISO from CTD PMID:22363424
- Hp: ISO PMID:12940443
- Nfxl1: ISO from CTD PMID:26881866
- Slc23a1: ISO from CTD PMID:18706437
- Mir377 (microRNA 377): ISO from CTD PMID:22363424
- Cyp27a1: ISO from CTD PMID:15795599
- Abcb1b: ISO PMID:11680581
- Slc10a1 (solute carrier family 10 (sodium/bile acid cotransporter family), member 1): ISO from ClinVar PMID:24867799 | treatment, ISO PMID:27090119; ISO PMID:29655695
- F2rl3: ISO from CTD PMID:20974703
- Egr1: ISO from CTD PMID:21224055
- Reep5: ISO from CTD PMID:26881866
- Gstp1: treatment, ISO PMID:23960717
- Pdyn (prodynorphin): ISO from CTD PMID:16919318
- Jag1: ISO from ClinVar PMID:11139247
- Abcc2: ISO from CTD PMID:10869290; ISO PMID:12702498; ISO PMID:15057744; 2 more | disease progression, ISO PMID:15057744 | treatment, ISO PMID:27090119
- Col6a1: ISO from ClinVar PMID:25741868
- Il4: ISO PMID:20031157
- Abcc4: ISO PMID:15030973 | treatment, ISO PMID:30223280
- Rela (Rela proto-oncogene, NFKB subunit): ISO from CTD PMID:20626112
- Alb: ISO PMID:6431134
- Rflnb: ISO from CTD PMID:27989131
- Mir743b: EXP from CTD PMID:22363424
- Dgat2: ISO from CTD PMID:27989131
- Cxcl15: ISO from CTD PMID:21224055
- Prkaa1 (protein kinase, AMP-activated, alpha 1 catalytic subunit): treatment, ISO PMID:27090119
- Cyp8b1: ISO from CTD PMID:22461449
- Btg3: ISO from CTD PMID:27989131
- Cat: ISO PMID:21339256; ISO from CTD PMID:27989131
- Opa1: ISO from ClinVar PMID:25741868
- Tnf: ISO from CTD PMID:20626112
- Cyp2b10: EXP from CTD PMID:22461449
- Cd14: ISO PMID:22511970
- Utp4: ISO PMID:12417987
- Atp8b1: ISO from ClinVar PMID:25741868
- Mpv17: ISO from ClinVar PMID:25741868
- Slc51b: ISO from CTD PMID:16423920
- Wipi1: ISO from CTD PMID:27989131
- Abcc3: ISO PMID:18096675; ISO from CTD PMID:22461449; ISO PMID:23486593
- Nr1i2: disease progression, ISO PMID:29204052
- Kif1a: ISO from ClinVar PMID:25741868
- Mir361: ISO from CTD PMID:22363424
- Adamts13: ISO PMID:19652891
- Slc10a7: ISO from CTD PMID:26881866
- Abcg8: ISO PMID:16764892
- Cnr2: ISO from CTD PMID:26884397
- Cyp7b1 (cytochrome P450, family 7, subfamily b, polypeptide 1): ISO from CTD PMID:9802883
- Mapk14: ISO from CTD PMID:20626112
- Rdx: ISO from CTD PMID:17681005
- Ccl7: ISO from CTD PMID:21224055
- Ep300: ISO from ClinVar PMID:25741868
- Erlec1: ISO from CTD PMID:26881866
- Mc2r: ISO from ClinVar PMID:25741868
- Slc30a10: ISO from CTD PMID:27989131
- Dnah9: ISO from ClinVar PMID:25741868
- Clock: ISO PMID:21757639
- Vcam1: ISO from CTD PMID:21224055
- Cyp7a1: ISO from CTD PMID:22461449 | treatment, ISO PMID:29655695
- Aldh8a1: ISO from CTD PMID:27989131
- Slc23a2: ISO from CTD PMID:18706437
- Hacl1: ISO from CTD PMID:26881866
- Mir872: EXP from CTD PMID:22363424
- Wt1: ISO from ClinVar PMID:25741868
- Il6 (interleukin 6): ISO from CTD PMID:22461449
- Nsd2: ISO from ClinVar PMID:23823660
- Pgcka1: ISO from CTD PMID:27989131
- Mir704: EXP from CTD PMID:22363424
- Abcb4: IAGP from MouseDO; ISO PMID:11680581; ISO from ClinVar PMID:25741868; 1 more
- Tmed7: ISO from CTD PMID:26881866
- Id1: ISO PMID:16628634
- Adh5: ISO PMID:19806079
- Nr1i3: disease progression, ISO PMID:29204052
- Nr1h2: ISO from CTD PMID:17256725

Further genes annotated to more specific terms (181):
Il12rb2, Cdh5, Sod2, Rock2, Mir155, Cyp2e1, Zc3h12a, Ca1, Hmox1, Gpi1, Vegfa, Cygb, Lbr, Gjb2, Setd7, Ifng, Hamp, Tbx1, Dag1, Ppargc1a, Gpt, Myd88, Add2, Abcg2, Umps,
Foxp3, Fbn1, Mir223, Spp1, Mir145a, Hdac3, Cd80, Myo5b, Ace2, Gch1, Med12, Ubd, Pdgfrb, Mir27a, Tgfb1, Gys2, Mafg, Tmem67, Hmgb1, Vps50, Cad, Pde5a, Ank1, Rpgrip1l, Mmp13,
Mapk9, Epb42, Gjb1, Lep, Fos, Acox2, Jun, Ucp2, Mapk3, Cd68, Il12b, Sell, Tlr4, Dnase1, Lepr, Abca1, Lox, Stat4, Mmel1, Fas, Il10ra, Nfkb1, Mapk1, Slc4a2, Ahi1,
Clec16a, Cxcr5, Lsr, Ggt1, Ltc4s, Entpd1, Pcna, Cenpb, Tnfrsf1a, Pskh1, Rnf213, Oprm1, Crh, Dhodh, Jak2, Nsa2, Cd3d, Il10, Map3k14, Krt18, Sox17, Lbp, Tjp2, Irf5, Msn,
Szt2, Hhip, Igfbp1, Slc4a1, Mir21a, Slc22a1, Unc45a, Col3a1, Kif12, Galt, Ccl5, Cdkn1a, Dennd1b, Krt7, Amacr, Sema7a, Cxcl9, Lgals1, Cfh, Slc7a7, Ofd1, Il7r, Vdr, Hnf1a, Ren1,
Acta2, Mpo, Spta1, Tlr9, Ctla4, Abcd3, Sptb, mt-Ts1, Timp2, Met, Akr1d1, Adm, Nr3c1, Entpd2, Mapk8, Ca2, Mmp3, Muc2, Adipoq, Tyk2, Dlk1, Il12a, Nr0b2, Cc2d2a, Il12rb1,
Mmp9, Slc22a2, Cpeb1, H2-Aa, Ccn2, Maf, Aqp4, Il17f, Il18, Map3k7, Ap1s1, Bcs1l, Keap1, Rps6kb1, Hmbs, Mas1, Il1b, Spib, Shh, Gli2, Hmgcs2, Klf1, Nup62, Slco1c1, Hif1a,
Ptn, Ccl2, Cpeb4, Zfyve19, Loxl2, Rhoa

Disease: cholestasis
A bile duct disease that is characterized by where bile cannot flow from the liver to the duodenum.
Identifier: DOID:13580
Synonyms: bile duct obstruction; bile duct obstructions; bile occlusion; Biliary Stases; biliary stasis; cholestases
Parent terms: is a bile duct disease
Child terms with annotated genes: congenital bile acid synthesis defect (6); ARC syndrome (3); GRACILE syndrome (2); COACH syndrome (5); obstructive jaundice (29); biliary atresia (21); extrahepatic cholestasis (51); intrahepatic cholestasis (144); Aagenaes syndrome (1); NEURODEVELOPMENTAL DISORDER WITH MICROCEPHALY, SEIZURES, AND NEONATAL CHOLESTASIS (1); Hardikar Syndrome (1); Osteootohepatoenteric Syndrome (1)
